GO term: all-trans-retinol dehydrogenase (NADP+) activity
Species: Mus musculus
Database: Gene Ontology annotations
Description: Catalysis of the reaction: all-trans-retinol + NADP+ = all-trans-retinal + NADPH + H+.
Identifier: GO:0052650
Synonyms: NADP-retinol dehydrogenase activity
Parent terms: is a alcohol dehydrogenase (NADP+) activity
Aspect: molecular function
Evidence codes: EXP inferred from experiment; IBA biological aspect of ancestor; IDA direct assay; IEA electronic annotation; IMP mutant phenotype; ISO sequence orthology; ISS sequence or structural similarity

Genes annotated directly (15):
- Akr1b1 (aldo-keto reductase family 1 member B): enables, IEA; ISS; ISO
- Akr1b10 (aldo-keto reductase family 1, member B10): enables, ISO; IEA
- Akr1b7 (aldo-keto reductase family 1, member B7): enables, ISO
- Akr1b8 (aldo-keto reductase family 1, member B8): enables, IEA; ISO
- Dhrs2 (dehydrogenase/reductase member 2): enables, IEA
- Dhrs3 (dehydrogenase/reductase 3): enables, IMP PMID:24005908; IEA; ISS; ISO
- Dhrs4 (dehydrogenase/reductase 4): enables, IEA; ISS
- Dhrs7 (dehydrogenase/reductase 7): enables, ISS; IEA; ISO
- Dhrs7l (dehydrogenase/reductase 7 like 1): enables, ISO
- Rdh10 (retinol dehydrogenase 10 (all-trans)): enables, IEA
- Rdh11 (retinol dehydrogenase 11): enables, EXP PMID:29567832; IEA; ISO; ISO PMID:12807874
- Rdh12 (retinol dehydrogenase 12): enables, IEA; ISS; ISO
- Rdh13 (retinol dehydrogenase 13 (all-trans and 9-cis)): enables, IEA; ISS; IBA; ISO
- Rdh14 (retinol dehydrogenase 14 (all-trans and 9-cis)): enables, IDA PMID:12226107; IEA; ISO
- Rdh8 (retinol dehydrogenase 8): enables, IEA
